GO term: meiotic DNA double-strand break formation
Species: Caenorhabditis elegans
Database: Gene Ontology annotations
Description: The cell cycle process in which double-strand breaks are generated at defined hotspots throughout the genome during meiosis I. This results in the initiation of meiotic recombination.
Identifier: GO:0042138
Parent terms: is a DNA metabolic process; is a meiosis I cell cycle process
Child terms with annotated genes: meiotic DNA double-strand break formation involved in reciprocal meiotic recombination (2)
Aspect: biological process
Evidence codes: IBA biological aspect of ancestor; IEA electronic annotation; IGI genetic interaction; IMP mutant phenotype

Genes annotated directly (4):
- htp-3 (HORMA domain-containing protein): involved in, IGI with rad-51 PMID:18267094; IGI with brc-2 PMID:18267094; IMP PMID:18267094
- him-19 (FBD domain-containing protein): involved in, IMP PMID:20071466
- spo-11 (DNA topoisomerase (ATP-hydrolyzing);Meiotic recombination protein spo-11): involved in, IEA; IBA
- mre-11 (Double-strand break repair protein mre-11): involved in, IBA

Further genes annotated to more specific terms (2):
rec-1, him-5
